Gene set: rgs8
Organism: Homo sapiens
Source: Harmonizome dataset GeneRIF Biological Term Annotations
Set type: biological term
Association: gene-biological term associations from literature-supported statements describing functions of genes
Measurement: association by literature curation
regulator of G-protein signaling 8. This gene is a member of the regulator of G protein signaling (RGS) family and encodes a protein with a single RGS domain. Regulator of G protein signaling (RGS) proteins are regulatory and structural components of G protein-coupled receptor complexes. They accelerate transit through the cycle of GTP binding and hydrolysis to GDP, thereby terminating signal transduction, but paradoxically, also accelerate receptor-stimulated activation. [provided by RefSeq, Jul 2008] (NCBI Entrez Gene Database, 85397)

Genes (3):
- MCHR1 (melanin concentrating hormone receptor 1)
- RGS2 (regulator of G protein signaling 2)
- RGS8 (regulator of G protein signaling 8)
